oxidation
Homo sapiens, Harmonizome dataset Phosphosite Textmining Biological Term Annotations

Set type: biological term
Association: protein-biological term associations by occurrence of biological term in abstracts of publications describing phosphosite on protein
Measurement: association by text-mining

Genes (101):
ABCC9, ACACA, ACACB, ACP1, AHR, AKT1, APP, ATM, BCAR1, BCKDHA, CAMK2A, CAV1, CDK1, CDK2AP1, CDKN1B, CFL1, CHGA, CHUK, CPT1A, CREB1, CRYAB, EGFR, EIF2AK3, EIF4EBP1, ELK1,
ERMN, ERN1, FDX1, FOXA2, FOXO1, FOXO3, GAP43, GJA1, GPLD1, GRB14, HSPB1, IKBKB, INSR, IRS1, IRS2, JAK2, JUN, LDHA, LPO, MAPK1, MAPK14, MAPK3, MAPK8, MED1, MTOR,
MYB, MYBL1, MYBL2, MYC, NFKBIA, NOS1, NOS3, NOX4, NRGN, PDGFRB, PDHA1, PDHA2, PKLR, PKM, PNPLA2, PPARA, PPARGC1A, PRDX1, PRKAA1, PRKAA2, PRKACA, PRKCA, PRKD1, PSMA3, PTK2,
PTK2B, PTPRA, PXN, RAD9A, RB1, RELA, RHO, ROBO1, RPS6KA1, RPS6KB1, RXRA, RYR1, SCN5A, SHC1, SIRT1, SNCA, SRC, SSH1, STAT1, STAT3, STK11, TAOK2, TNNI3, TP53, VASP,
VIM
